Gene set: QPRT
Species: Homo sapiens
Database: Harmonizome dataset Pathway Commons Protein-Protein Interactions
Description: quinolinate phosphoribosyltransferase. This gene encodes a key enzyme in catabolism of quinolinate, an intermediate in the tryptophan-nicotinamide adenine dinucleotide pathway. Quinolinate acts as a most potent endogenous exitotoxin to neurons. Elevation of quinolinate levels in the brain has been linked to the pathogenesis of neurodegenerative disorders such as epilepsy, Alzheimer's disease, and Huntington's disease. [provided by RefSeq, Jul 2008] (NCBI Entrez Gene Database, 23475)
Link: http://www.ncbi.nlm.nih.gov/gene/23475
Set type: interacting protein
Association: protein-protein associations from low-throughput or high-throughput protein-protein interaction data
Measurement: association by data aggregation

Genes (5):
- GIT2 (GIT ArfGAP 2)
- KRTAP4-12 (keratin associated protein 4-12)
- NOTCH2NLA (notch 2 N-terminal like A)
- SUFU (SUFU negative regulator of hedgehog signaling)
- UBC (ubiquitin C)
